Organism: Homo sapiens
Source: ChEA3 tissue library, brain
Content: genes co-expressed with the factor in samples of this tissue

Co-expressed genes (300):
RP11-237P21.1, RP11-177C12.1, RP11-963H4.2, EEF1DP6, HMGB1P36, RP1-317E23.6, RP11-318G8.2, RP11-275A14.1, FCN2, CHCHD2P6, OR7C2, ART1, ZNF702P, COX20P2, ZPR1P1, SLC25A6P2, RP11-159H10.1, TBC1D3F, RP5-854E16.2, LGALS7B, HMX2, P2RY4, AC018755.16, GAPDHP69, MTND2P7,
FABP5P5, RPS27P16, PROS2P, ZNF703, TBC1D3P2, THUMPD3P1, HOXB4, HAUS1P1, RRBP1, RTL9, OR52V1P, DUX4L19, FGF20, C3P1, PTCHD3P2, RP11-382N13.4, MXRA8, TUBB3P1, STX5, EIF3IP1, RP11-136F16.2, RP11-556O9.4, RP11-698E18.1, RPS9, FBXW12,
RP11-6B19.3, RPS10P20, IER3, MOB3C, RP11-179G8.1, PCMTD1P2, RPSAP46, RNF224, DDX3P3, SLC52A2, HMGN2P7, RP3-407E4.4, IGF1, RPL34P18, RAG2, RPL7P2, SF3B5, WNT3, AC005682.6, RPL32, GDF5, UPK2, SLC25A38P1, ZMYND19, PFN1,
CTD-3107M8.2, RP5-984P4.1, HOXA7, LDHA, SF3A1, CTRB1, LIF, CNN2, MCTS2, ANG, RP11-22N12.2, PTBP1, C11orf96, RPL37P1, RPL34P23, EIF5A, AC010468.1, CYBA, ANXA10, ALG1L11P, UBE2S, VASP, HM13, PRR22, RPL18A,
EEF1D, IPO4, ZBTB45, AP000619.5, LMNB2, HSD11B2, TSR3, SURF4, RPS3, RP11-410C4.1, TIMM9, PPIHP1, RP11-220H4.6, GATA5, BMP1, MMP14, SCAND1, SLC16A12, KATNBL1P6, TPRKB, AP5B1, ZDHHC18, RP11-708L7.7, ATOH8, RAD1,
RP11-209A2.1, RPL19, SMIM19, TUFM, HMGA1, ZAR1, APCDD1L, CSRP2, SSNA1, SRD5A1P1, SHLD2P3, NCLN, RTL3, CDC25B, SPCS3, GJD3, P4HB, ITGB1, TRAF4, RCOR2, SLC4A2, RP11-468H14.1, RPL23AP61, FKBP10, TAL2,
EIF4A1, GALNT2, SNX6, KLHL30, SNHG32, DDTL, ASCL1, CD151, AP000281.1, ACTN4, AC069063.2, RPL17P45, LTBP2, RPL29, RPL21P107, RTN4RL2, PDLIM7, RP3-435K13.1, DCPH1, AP4M1, NR2C2AP, LAMB1, RPL24, PSMA6P2, KIF18B,
FSTL3, LMAN1, RP11-1E11.2, VARS1, AC006328.1, AC012005.2, IER2, PPP1R18, CTD-2270N23.1, RP11-574K11.31, BTF3, CAVIN1, EVC, ECE1, SLC25A6, PRELID1, GS1-388B5.3, RPS10, MYDGF, EIF2B1, RP11-302I18.1, RPL30P10, ZNF787, MYL12AP1, RP11-1K3.1,
RP11-57G10.1, FUS, FN1, ID1, GLUD1P3, CSTB, SPMIP4, RPL27, COL4A2, RP11-364L4.1, RP11-124D2.7, WDR54, ZNF877P, TPM4, UPB1, SCYL1, C11orf24, ACTN1, UBE2I, VCP, CDH19, HMGN2P15, RP11-641C17.4, SETP9, RPS5,
NAP1L6P, CTB-52I2.4, CCND1, DDT, CTA-268H5.9, CALR, RPL36A-HNRNPH2, RALY, RPL28, PDIA4, RCC2, C1QBP, RP11-433A19.2, EIF4A1P5, SERPINH1, PYCR1, MEX3A, ITPRID1, TGFB1, RP11-165H4.2, RPL19P18, LOXL2, CHRNG, RP11-439M15.1, RP11-402J6.3,
RPS7P4, PIEZO1, SCARF2, NDUFA8P1, COL6A2, MSC, PHF21B, RPL35A, TRIP10, MYOF, SCAND3P1, RP11-1006G14.5, IER5L, NIBAN2, MRE11P1, TNFRSF11B, ANGPTL2, SNRPB, RPL18, H2AX, RP11-1036F1.1, DLL1, CCZ1B, DPH2, RP11-632K20.6,
LEMD2, RPL30, HMGB1P3, RP11-19G24.1, AP1B1, PLOD1, RPSAP17, PHB2, RPL34, TXNDC5, MYH9, ZNHIT1, RPS20, RP5-1174J21.2, EMILIN1, RPL34P27, RPL12P25, GLRX3, FST, RP5-1118D24.2, RACK1, MAPKAPK2, RPL10, SLC39A1, PPP1R14B

Transcription factor: SNAI1 (snail family transcriptional repressor 1)
